microRNA set: GGGUAAG
Species: Homo sapiens
Database: miEAA, miRBase Seed family mature

microRNAs (1):
- hsa-miR-555
